# gga-miR-3535

Organism: Gallus gallus
Source: miRDB v6.0
Method: targets predicted by MirTarget, scored from 50 to 100; a score above 80 is most likely real

Predicted targets, score 80 to 90 (33):
- TNFSF15 (tumor necrosis factor superfamily member 15)
- TRAPPC9 (trafficking protein particle complex 9)
- UBFD1 (ubiquitin family domain containing 1)
- UBE2B (ubiquitin conjugating enzyme E2 B)
- P2RY8 (purinergic receptor P2Y8)
- CYP2AC1 (cytochrome P450, family 2, subfamily AC, polypeptide 1)
- GUCY1A2 (guanylate cyclase 1 soluble subunit alpha 2)
- SGMS1 (sphingomyelin synthase 1)
- DCBLD1 (discoidin, CUB and LCCL domain containing 1)
- HTR5A (5-hydroxytryptamine receptor 5A)
- LYSMD2 (LysM domain containing 2)
- UBL3 (ubiquitin like 3)
- VPS13A (vacuolar protein sorting 13 homolog A)
- DACH1 (dachshund family transcription factor 1)
- ANKRD26 (ankyrin repeat domain 26)
- CDC14B (cell division cycle 14B)
- VAMP1 (vesicle-associated membrane protein 1 (synaptobrevin 1))
- SLC38A10 (solute carrier family 38 member 10)
- ZNF652 (zinc finger protein 652)
- UBR3 (ubiquitin protein ligase E3 component n-recognin 3 (putative))
- B3GALNT1 (beta-1,3-N-acetylgalactosaminyltransferase 1)
- SLC4A10 (solute carrier family 4 member 10)
- MFSD11 (major facilitator superfamily domain containing 11)
- MARCHF5 (membrane associated ring-CH-type finger 5)
- UNK (unk zinc finger)
- PRKAG2 (protein kinase AMP-activated non-catalytic subunit gamma 2)
- GATD3A (glutamine amidotransferase like class 1 domain containing 3A)
- SEC14L1 (SEC14 like lipid binding 1)
- NETO2 (neuropilin and tolloid like 2)
- PHLPP1 (PH domain and leucine rich repeat protein phosphatase 1)
- SPOCK3 (SPARC/osteonectin, cwcv and kazal like domains proteoglycan 3)
- NHS (NHS actin remodeling regulator)
- ACTR3B (ARP3 actin related protein 3 homolog B)

Predicted targets, score 90 to 100 (13):
ANXA5, CENPQ, CTHRC1, FBN1, LY86, MPP6, PHF2, PXDN, STARD13, TBC1D24, TBC1D8B, TLR16, TRIO

Transcript models since retired from RefSeq, score 80 or more (23):
- XM_015295291
- XM_015298385
- XM_015296511
- XM_003640976
- XM_015277235
- XM_015276316
- XM_015285134
- XM_015296509
- XM_015281232
- XM_015281844
- XM_015284488
- XM_015281845
- XM_015276317
- XM_015281846
- XM_015294744
- XM_015278518
- XM_015278520
- XM_015293435
- XM_015275234
- XM_015295338
- XM_015294745
- XM_015291775
- XM_424781
